# sperm head

Organism: Mus musculus
Source: Gene Ontology annotations
Aspect: cellular component
Evidence codes: IBA biological aspect of ancestor; IDA direct assay; IEA electronic annotation; IMP mutant phenotype; ISO sequence orthology; ISS sequence or structural similarity

The part of the late spermatid or spermatozoon that contains the nucleus and acrosome.

Genes annotated directly (16):
- Actl9 (actin-like 9): located in, ISS; IEA; ISO
- Adam3 (ADAM metallopeptidase domain 3): located in, IDA PMID:15514464
- Capza3 (capping actin protein of muscle Z-line subunit alpha 3): located in, IDA PMID:19341723
- Capzb (capping actin protein of muscle Z-line subunit beta): located in, IDA PMID:19341723
- Ccdc38 (coiled-coil domain containing 38): located in, IDA (part of spermatid) PMID:35587122
- Cst11 (cystatin 11): is active in, IBA | located in, ISS; IEA; ISO
- Eppin (epididymal peptidase inhibitor): is active in, IDA PMID:32044375
- Fsip1 (fibrous sheath-interacting protein 1): is active in, IDA PMID:33901807; IMP PMID:33901807
- Garin2 (golgi associated RAB2 interactor 2): is active in, IMP PMID:38935810
- Garin3 (golgi associated RAB2 interactor 3): is active in, IMP PMID:38935810
- Garin4 (golgi associated RAB2 interactor family member 4): is active in, IMP PMID:38935810
- Garin5a (golgi associated RAB2 interactor 5A): is active in, IMP PMID:38935810
- Garin5b (golgi associated RAB2 interactor family member 5B): is active in, IMP PMID:38935810
- Pmfbp1 (polyamine modulated factor 1 binding protein 1): is active in, IDA PMID:30298696
- Scaper (S phase cyclin A-associated protein in the ER): located in, IDA PMID:32510560
- Semg1 (semenogelin 1): is active in, IDA PMID:32044375

Genes annotated directly: located in, ISO (6):
Dnajb1, Park7, Cylc1, Gabrb3, Aldoa, Pcdh11x

Genes annotated directly: located in, IEA; ISO (4):
- Plcz1 (phospholipase C, zeta 1)
- Tacr1 (tachykinin receptor 1)
- Tacr2 (tachykinin receptor 2)
- Wbp2nl (WBP2 N-terminal like)

Further genes annotated to more specific terms (21):
- Adam34l (a disintegrin and metallopeptidase domain 34 like)
- Adam39 (a disintegrin and metallopeptidase domain 39)
- Rho (rhodopsin)
- Adam29 (a disintegrin and metallopeptidase domain 29)
- Hsp90ab1 (heat shock protein 90 alpha (cytosolic), class B member 1)
- Adam25 (ADAM metallopeptidase domain 25)
- Arpc2 (actin related protein 2/3 complex, subunit 2)
- Adam1a (a disintegrin and metallopeptidase domain 1a)
- Adam26a (ADAM metallopeptidase domain 26A)
- Adam24 (ADAM metallopeptidase domain 24)
- Ddx6 (DEAD-box helicase 6)
- Adam6b (a disintegrin and metallopeptidase domain 6B)
- Adam6a (a disintegrin and metallopeptidase domain 6A)
- Adam21 (a disintegrin and metallopeptidase domain 21)
- Adam4 (a disintegrin and metallopeptidase domain 4)
- Actr3 (ARP3 actin-related protein 3)
- Adam1b (a disintegrin and metallopeptidase domain 1b)
- Opn4 (opsin 4 (melanopsin))
- Adam30 (a disintegrin and metallopeptidase domain 30)
- Adam26b (a disintegrin and metallopeptidase domain 26B)
- Adam20 (a disintegrin and metallopeptidase domain 20)

Identifier: GO:0061827
Parent terms: is a cellular anatomical structure
Child terms with annotated genes: concave side of sperm head (3); sperm head plasma membrane (18)
